Organism: Homo sapiens
Source: Harmonizome dataset GeneRIF Biological Term Annotations
Set type: biological term
Association: gene-biological term associations from literature-supported statements describing functions of genes
Measurement: association by literature curation

Genes (820):
ABCB1, ABCG2, ABL1, ACAD9, ACBD3, ACHE, ACTB, ACTR2, ACTR3, ACVR2A, ADAM10, ADAM12, ADAM23, ADAMTS8, ADD1, ADORA2B, ADPRH, ADRB2, AGER, AGT, AIP, AKAP12, AKT1, AKT2, ALDH1A1,
ALDH1A2, ALDH1A3, ALK, ALOX15, AMER1, ANGPT2, ANKRD1, ANXA1, ANXA2, APBB1, APBB1IP, APC, APOA1, APOA5, APOE, APP, AQP4, AR, AREG, ARHGAP26, ARID1A, ATG3, ATM, ATP2A2, ATP2B1,
ATR, ATXN1, ATXN2, AURKA, AXIN1, BAK1, BAP1, BARD1, BAX, BCL11B, BCL2, BCL2L11, BCR, BDKRB1, BECN1, BEX1, BID, BIRC5, BMI1, BMP3, BMP6, BMP7, BPIFA1, BRAF, BRCA1,
BRCA2, BRINP1, BTF3, C3, CABLES1, CACNA2D3, CADM1, CAMK2G, CAMK4, CAPN3, CASP1, CASP3, CASP4, CASP8, CASP8AP2, CAV1, CAVIN3, CBL, CCL2, CCL22, CCN5, CCND1, CCNE1, CCR5, CD1B,
CD1C, CD1D, CD1E, CD24, CD28, CD44, CD80, CD82, CD84, CD86, CDC37, CDC42, CDC73, CDH1, CDH13, CDH2, CDH3, CDH5, CDHR5, CDIPT, CDK2, CDK5, CDK5R1, CDKN1A, CDKN1B,
CDKN2A, CDKN2B, CDX2, CEACAM1, CEBPA, CELF2, CENPE, CETP, CFHR1, CFLAR, CFTR, CHD5, CHEK1, CHEK2, CHFR, CHM, CHRNA1, CHRNE, CIMIP1, CLDN7, CLNS1A, CLU, CNR1, COMT, CRABP2,
CREB1, CREBBP, CRH, CRHR1, CRP, CRTC1, CSF2RB, CSF3, CSF3R, CSK, CSNK2B, CST2, CTNNA1, CTNNB1, CTSK, CTSL, CTTN, CUL4A, CUX1, CX3CR1, CXADR, CXCL10, CXCL12, CXCL16, CXCL8,
CXCR1, CXCR3, CXCR4, CYBA, CYBB, CYP27B1, CYP2C19, CYP2D6, DAG1, DAPK1, DCAF7, DCBLD2, DCC, DDB2, DDC, DDIT3, DDX43, DEFA1, DEFA5, DEK, DENND2D, DFFB, DIABLO, DICER1, DKC1,
DKK1, DKK3, DLC1, DMBT1, DNASE1, DNMT1, DNMT3A, DNMT3B, DOC2B, DOK1, DPT, DPYSL2, DRD4, DSC3, DSP, DUOXA2, DUSP4, DUSP6, DYRK1A, E2F1, ECRG4, EDNRB, EFNA1, EFNB2, EGF,
EGFR, EGLN3, EHD3, ELAVL1, EML4, ENG, EP300, EPAS1, EPB41, EPB41L3, EPHA2, EPHB2, EPO, EPOR, ERBB2, ERBB4, ERCC6, ERG, ERN2, ERP29, ESR1, ESR2, ETS1, ETV1, ETV5,
ETV6, EWSR1, EXO1, EYS, EZR, F11R, F2, F2R, F3, F5, F7, FABP3, FADD, FANCA, FANCF, FAS, FASLG, FASN, FBP1, FEN1, FGFR1, FGFR2, FGFR3, FHIT, FLI1,
FLT3, FLT4, FOS, FOXE1, FOXO1, FOXO3, FRZB, FSCN2, FUS, GADD45A, GADD45B, GADD45G, GALR2, GATA1, GATA2, GATA4, GATA5, GATA6, GFAP, GGCT, GHRL, GJA1, GLI1, GLI2, GLO1,
GLUD2, GNAI1, GNG7, GNMT, GNRHR, GOLGA3, GP9, GPC3, GPC5, GPSM1, GRIN2B, GSK3B, GSN, GSTA1, GSTP1, GSTT1, GTF2B, GYG1, H2AX, H3-4, H4C16, HBA1, HBA2, HBB, HBD,
HBEGF, HDAC1, HDAC6, HEPACAM2, HIC1, HIF1A, HIF1AN, HIP1R, HIPK2, HLA-B, HLA-DRB1, HLA-G, HMGA2, HMGB1, HMOX1, HNF1A, HNF4A, HNRNPA2B1, HOPX, HOXB13, HRAS, HSF1, HSP90AA1, HSP90AA2P, HSP90B1,
HTT, HUS1, IAPP, ICOSLG, ID2, IDE, IDH1, IDH2, IDO1, IFI35, IFNB1, IFNG, IGF1, IGF1R, IGF2, IGF2R, IGFBP3, IHH, IKBKB, IKBKE, IKBKG, IKZF1, IL10, IL12RB2, IL17A,
IL3, IL6, IL7R, IL9, ILK, IPO13, IRF1, IRS1, ITGA2, ITGA4, ITGA6, ITGA7, ITGAV, ITGB1, ITGB2, JAG2, JAK2, JAK3, JUP, KAT2B, KCNJ2, KCNJ3, KDM1A, KDM5B, KIF11,
KIF1A, KIF2C, KIF6, KIR2DL4, KIR3DL1, KISS1, KIT, KITLG, KL, KLF1, KLF4, KMT2A, KRAS, KRT16, KRT20, L1RE1, LAPTM5, LARS2, LCK, LCN2, LCP1, LCP2, LDHB, LDLR, LDOC1,
LEP, LGI1, LIFR, LIMD1, LMAN1, LMO2, LOXL2, LRIG1, LRP1, LRRC4, LTBR, LTF, LYN, LYPLA1, MAL, MAP1LC3A, MAP2K1, MAP3K1, MAP3K7, MAP3K8, MAPK1, MAPK14, MAPK3, MAPK8, MAPRE1,
MAPT, MAST2, MBL2, MBNL1, MBP, MDM2, MECP2, MED12, MEF2C, MERTK, MET, MGAT5, MGMT, MIR101-1, MIR122, MIR124-1, MIR126, MIR137, MIR143, MIR145, MIR20B, MIR21, MIR223, MIR29A, MIR30A,
MIR498, MIR874, MIRLET7A1, MIRLET7A3, MITF, MKI67, MLH1, MLLT1, MMP13, MMP14, MMP2, MMP25, MMP26, MMP7, MMP9, MPL, MPO, MSH2, MSH6, MSR1, MT-ATP6, MT-CO2, MT1G, MTHFR, MTOR,
MUC1, MUTYH, MYB, MYC, MYCN, MYD88, MYLK, MYOC, MYOCD, NAA11, NAPA, NBN, NCOA3, NECTIN1, NELL1, NF1, NFATC1, NFE2L2, NFIB, NFKB1, NFKBIA, NLK, NLRP12, NLRP3, NME1,
NMI, NOD2, NOP53, NOS1, NOS2, NOS3, NOTCH1, NPHS1, NPM1, NPPB, NR1I3, NRP1, NSD2, NTRK3, NTSR1, NUCB2, NUP214, ODC1, OPRK1, OPRM1, OPTN, OXA1L, PABPC1, PAK1, PARP1,
PAWR, PAX3, PAX5, PAX6, PAX7, PBRM1, PCDH7, PCNA, PDCD1, PDCD6IP, PDE4D, PDGFRA, PDPN, PEAR1, PEBP1, PEG3, PENK, PGR, PHB1, PHLPP1, PIGR, PIK3CA, PIK3CG, PIM1, PITX1,
PKN1, PLA2G6, PLAAT4, PLAUR, PLCD1, PLCG1, PLCG2, PLD2, PLP1, PML, POLH, PON1, PPARG, PPARGC1A, PPP1CC, PPP1R8, PRDM2, PRDM7, PRDM9, PRKAA1, PRKCA, PRKCB, PRKCD, PRKCE, PRKCZ,
PRKD1, PRL, PRMT1, PRMT6, PRNP, PROM1, PSMD10, PTCH1, PTEN, PTGS2, PTH, PTH1R, PTHLH, PTK2, PTK2B, PTP4A3, PTPN11, PTPRJ, PUS10, PYCARD, RAC1, RACGAP1, RAD1, RAD9A, RAF1,
RALBP1, RAP1A, RAP1B, RAPGEF3, RARA, RARB, RASSF1, RASSF5, RB1, RBFOX2, RBP3, RECK, REG4, RET, RGS2, RHCE, RHEB, RHOBTB2, RIPK1, RIPK2, RMRP, ROCK1, RPRM, RPSA, RUNX1,
RUNX3, RXRA, S100A8, S100A9, S100B, SALL4, SAMHD1, SCARB1, SCD, SCGB3A1, SCUBE1, SEL1L, SELENBP1, SEPTIN9, SERPINB2, SERPINB5, SETX, SF3B1, SFRP1, SFRP2, SFRP4, SFTPD, SH3GL2, SHC1, SHOX,
SIAH1, SIAH2, SKI, SLC18A2, SLC26A4, SLC31A1, SLC37A4, SLC39A1, SLC39A4, SLC3A2, SLC5A8, SLC6A4, SLIT2, SMAD3, SMAD4, SMARCB1, SMC1A, SMC3, SNAPIN, SNCA, SNCG, SOCS1, SOCS6, SOD1, SOD2,
SOD3, SOS1, SOX17, SOX2, SOX9, SP1, SPARC, SPI1, SRC, SREBF1, SRSF2, SRSF5, SS18, SS18L1, SSRP1, ST7, STAT3, STAT5B, STIM1, STK11, STK39, STMN1, STRAP, SUMO1, SUV39H2,
SYNPO2, SYVN1, TAC1, TAF15, TAGLN, TARDBP, TERT, TET1, TET2, TFAP2A, TFF1, TFF3, TFPI, TFPI2, TGFB1, TGFB3, TGFBI, TGFBR1, TGIF1, TGM2, TIAM1, TIMP2, TIMP3, TJP1, TKT,
TLR2, TLR4, TLR5, TLR6, TMEFF2, TMPRSS2, TMPRSS6, TMSB4X, TNF, TNFRSF10B, TNFRSF10C, TNFRSF11B, TNFRSF13C, TNFRSF1A, TNFSF10, TNKS, TNS4, TOMM40, TP53, TP53BP2, TP53INP2, TP63, TP73, TPM1, TRAF1,
TRAF3, TREM1, TRIP12, TRIP6, TRPC5, TRPV4, TRPV6, TSHR, TTK, TXN, TYMS, U2AF1, UBE3A, UBR5, UCHL1, UHRF1, UNC13B, UPF1, USP7, VAMP8, VAV1, VDAC1, VDR, VEGFA, VEGFC,
VHL, VTI1B, VTN, WIF1, WNT1, WNT5A, WT1, WWC1, WWOX, XAF1, XPC, XPO1, YAP1, YWHAZ, YY1, ZAP70, ZFP36, ZMYM2, ZMYND10, ZNF217

Gene set: event
